Organism: Homo sapiens
Source: miEAA, miRWalk GO mature

microRNAs (100):
hsa-let-7a-5p, hsa-let-7b-5p, hsa-let-7c, hsa-let-7c-3p, hsa-let-7c-5p, hsa-let-7d-5p, hsa-let-7f-5p, hsa-let-7g-5p, hsa-miR-1-3p, hsa-miR-100-5p, hsa-miR-106b-3p, hsa-miR-106b-5p, hsa-miR-107, hsa-miR-10a-5p, hsa-miR-122-5p, hsa-miR-124-3p, hsa-miR-125a-3p, hsa-miR-125a-5p, hsa-miR-1270, hsa-miR-128-3p, hsa-miR-130b-3p, hsa-miR-132-3p, hsa-miR-133a-3p, hsa-miR-135a-5p, hsa-miR-138-5p,
hsa-miR-145-5p, hsa-miR-148b-3p, hsa-miR-155-5p, hsa-miR-15b-5p, hsa-miR-16-5p, hsa-miR-17-3p, hsa-miR-17-5p, hsa-miR-181a-5p, hsa-miR-186-5p, hsa-miR-18a-3p, hsa-miR-18a-5p, hsa-miR-192-5p, hsa-miR-195-5p, hsa-miR-196a-5p, hsa-miR-197-3p, hsa-miR-199b-5p, hsa-miR-19b-3p, hsa-miR-200a-3p, hsa-miR-20a-5p, hsa-miR-20b-5p, hsa-miR-21-5p, hsa-miR-215-5p, hsa-miR-218-5p, hsa-miR-22-3p, hsa-miR-221-3p,
hsa-miR-24-3p, hsa-miR-26a-5p, hsa-miR-26b-5p, hsa-miR-299-3p, hsa-miR-301a-3p, hsa-miR-30a-5p, hsa-miR-30c-5p, hsa-miR-3200-3p, hsa-miR-320a-3p, hsa-miR-320b, hsa-mir-328, hsa-miR-328-3p, hsa-miR-335-5p, hsa-miR-33a-5p, hsa-miR-34a-5p, hsa-miR-34b-3p, hsa-miR-34b-5p, hsa-miR-34c-5p, hsa-miR-361-5p, hsa-miR-374b-5p, hsa-miR-377-3p, hsa-miR-378a-3p, hsa-miR-421, hsa-miR-423-3p, hsa-miR-423-5p,
hsa-miR-424-5p, hsa-miR-429, hsa-miR-449c-5p, hsa-miR-451a, hsa-miR-484, hsa-miR-503-5p, hsa-miR-506-3p, hsa-miR-519c-3p, hsa-miR-520h, hsa-miR-522-3p, hsa-miR-559, hsa-miR-589-5p, hsa-miR-615-3p, hsa-miR-620, hsa-miR-624-3p, hsa-miR-744-5p, hsa-miR-769-3p, hsa-miR-769-5p, hsa-miR-877-3p, hsa-miR-9-5p, hsa-miR-92a-3p, hsa-miR-93-5p, hsa-miR-935, hsa-miR-941, hsa-miR-98-5p

microRNA set: GO0006879 cellular iron ion homeostasis
